Organism: Schizosaccharomyces pombe
Source: PomBase single-locus phenotype annotations

Genes whose perturbation gives this phenotype (2):
- hsf1 (DNA-binding transcription factor Hsf1): hsf1+ (wild_type, Knockdown, microscopy) PMID:33176152
- hsp104 (heat shock protein Hsp104): hsp104delta (deletion, microscopy) PMID:33176152

Phenotype: normal nucleolar ring assembly
A cellular process phenotype observed in the vegetative growth phase of the life cycle in which nucleolar ring assembly is normal (i.e. indistinguishable from wild type). Nucleolar rings are structures located at the nucleolar periphery where several nuclear factors are reversibly aggregated and sequestered during acute heat stress.
Identifier: FYPO:0007740
Synonyms: normal nucleolar ring assembly during vegetative growth; normal NuR assembly
Parent terms: is a normal cellular process during vegetative growth
